GO term: beta-N-acetylhexosaminidase activity
Species: Caenorhabditis elegans
Database: Gene Ontology annotations
Description: Catalysis of the hydrolysis of terminal non-reducing N-acetyl-D-hexosamine residues in N-acetyl-beta-D-hexosaminides.
Identifier: GO:0004563
Parent terms: is a hexosaminidase activity
Child terms with annotated genes: beta-N-acetylgalactosaminidase activity (3)
Aspect: molecular function
Evidence codes: IBA biological aspect of ancestor; IDA direct assay; IEA electronic annotation

Genes annotated directly (1):
- hex-1 (Beta-hexosaminidase A): enables, IDA PMID:17636254; IEA; IBA

Genes annotated directly: enables, IEA (4):
- hex-2 (beta-N-acetylhexosaminidase)
- hex-3 (beta-N-acetylhexosaminidase)
- hex-4 (beta-N-acetylhexosaminidase)
- hex-5 (beta-N-acetylhexosaminidase)
